# tooth agenesis

Organism: Caenorhabditis elegans
Source: Alliance of Genome Resources disease annotations
Evidence codes: IEA electronic annotation

A tooth disease characterized by failure to develop one or more missing teeth.

Associated genes (5):
- dbl-1 (Protein dbl-1): implicated via orthology, IEA based on BMP4 (Hsa); IEA based on BMP2 (Hsa), BMP4 (Hsa)
- F35B12.10 (CTCK domain-containing protein): implicated via orthology, IEA based on GREM2 (Hsa)
- lin-44 (Abnormal cell lineage protein 44): implicated via orthology, IEA based on WNT10B (Hsa)
- pax-1 (Paired box protein 1 homolog): implicated via orthology, IEA based on PAX9 (Hsa), Pax9 (Mmu)
- vab-15 (Homeobox protein vab-15): implicated via orthology, IEA based on MSX1 (Hsa), Msx1 (Mmu)

Further genes annotated to more specific terms (16):
- wrt-1 (Warthog protein 1 N-product)
- wrt-4 (Warthog protein 4 N-product)
- Y47G6A.9 (DNA-directed RNA polymerase III subunit)
- zmp-6 (Peptidase metallopeptidase domain-containing protein)
- zmp-5 (Peptidase metallopeptidase domain-containing protein)
- wrt-7 (Warthog protein 1)
- K03B8.6 (uncharacterized protein)
- K08B4.7 (Cystatin)
- cpi-2 (Cystatin cpi-2)
- tra-1 (Sex-determining transformer protein 1)
- ztf-14 (C2H2-type domain-containing protein)
- unc-30 (Homeobox domain-containing protein;Homeobox protein unc-30)
- wrt-6 (Warthog protein 6 N-product)
- wrt-8 (Warthog protein 8 N-product)
- rpc-1 (DNA-directed RNA polymerase subunit)
- pop-1 (Protein pop-1)

Identifier: DOID:0050591
Synonyms: familial tooth agenesis; hypodontia; oligodontia; reduced number of teeth; selective tooth agenesis
Parent terms: is a Tooth Abnormalities
Child terms with annotated genes: anodontia (17)
